# regulation of insulin secretion

Organism: Homo sapiens
Source: Harmonizome dataset GO Biological Process Annotations 2015
Set type: biological process

Any process that modulates the frequency, rate or extent of the regulated release of insulin. (Gene Ontology, GO_0050796)

Genes (170):
AACS, ABCC8, ACVR1C, ADRA2A, ADRA2C, AKAP5, ARRB1, BAD, BLK, BMAL1, BMP8A, BRSK2, C1QTNF12, C2CD2L, CACNA1A, CACNA1C, CACNA1D, CACNA1E, CACNA2D2, CAPN10, CARTPT, CCL5, CD38, CDK16, CHRM3,
CLOCK, CLTRN, CNR1, CPT1A, CRH, DOC2B, DRD2, EFNA5, ENSA, EPHA5, FAM3D, FFAR1, FKBP1B, FOXA2, G6PC2, GCG, GCK, GHRL, GHSR, GIP, GIPR, GJA1, GLP1R, GLUD1, GLUL,
GPER1, GPLD1, GPR68, HADH, HIF1A, HMGCR, HNF4A, IFNG, IL1B, INHBB, INS, IQGAP1, IRS1, IRS2, ISL1, ITPR1, ITPR2, ITPR3, JAK2, KCNA5, KCNB1, KCNC2, KCNG2, KCNJ11, KCNS3,
LEP, LRP5, MARCKS, MCU, MIDN, MTNR1B, MYRIP, NDUFAF2, NEUROD1, NKX6-1, NLGN2, NOS2, NPFF, NR0B2, NR1D1, NRXN1, OGA, OXCT1, PCK2, PCSK1, PDE3B, PDE8B, PDX1, PER2, PFKFB2,
PFKL, PFKM, PHPT1, PIM3, PLA2G6, PPARD, PPP3CA, PPP3CB, PRKACA, PRKACB, PRKACG, PRKAR1A, PRKAR1B, PRKAR2A, PRKAR2B, PRKCA, PRKCE, PRKN, PSMD9, PTPN11, RAP1A, RAPGEF3, RAPGEF4, RBP4, REST,
RFX3, RFX6, SEC11A, SEC11C, SERP1, SFRP1, SIDT2, SIRT4, SLC16A1, SLC25A4, SLC25A5, SLC25A6, SLC2A1, SLC2A2, SLC30A8, SLC8B1, SNAP25, SOX4, SPCS1, SPCS2, SPCS3, SREBF1, SRI, SSTR3, SSTR5,
STX1A, STX4, STXBP1, STXBP4, STXBP5L, SYBU, SYT5, SYT7, SYT9, SYTL4, TARDBP, TCF7L2, TFAP2B, TNF, TRH, UCN3, UCP2, UQCC2, UTS2, VAMP2

Link: http://amigo.geneontology.org/amigo/term/GO:0050796
